Set: TG(20:3n6/22:1(13Z)/22:5(4Z,7Z,10Z,13Z,16Z))
Species: Homo sapiens
Database: Harmonizome dataset HMDB Metabolites of Enzymes
Link: http://www.hmdb.ca/metabolites/HMDB53813
Set type: metabolite
Association: protein-metabolite associations by manual literature curation
Measurement: association by literature curation

Genes (34):
MOGAT3, MTTP, LIPG, APOB, PNLIPRP2, APOE, CPT1B, APOA5, LIPF, DGAT1, MGLL, SLC27A1, PNLIPRP1, APOC3, LIPE, CETP, CEL, MOGAT1, PNPLA4, CPT2, PLB1, MOGAT2, CD36, P4HB, PNPLA3,
APOA4, LPL, CES1, DGAT2, LIPA, LIPC, CPT1A, APOA1, PNLIP
